Set: MEDIAL ORBITAL FRONTAL CORTEX VOLUME
Species: Homo sapiens
Database: Enrichr library GWAS Catalog 2025
Set type: genes mapped to variants associated with a trait
Resource: https://www.ebi.ac.uk/gwas

Genes (9):
ACSS3, BCAS3, DMRT1, EFNA5, FOCAD, MACROD2, METTL5, NRXN3, SPOCK3
